# gga-miR-7452-5p

Organism: Gallus gallus
Source: miRDB v6.0
Method: targets predicted by MirTarget, scored from 50 to 100; a score above 80 is most likely real

Predicted targets, score 80 to 90 (16):
ABL1, BZW2, CAMKK2, CCNA2, CD99L2, DZIP1, GPR161, NARF, P4HA1, PTDSS1, PTPRO, RBM25, TFAP2A, TIPRL, TNFAIP8L1, XKR6

Predicted targets, score 90 to 100 (1):
- PTPN1 (protein tyrosine phosphatase non-receptor type 1)

Transcript models since retired from RefSeq, score 80 or more (13):
- XM_015274753
- XM_015274758
- XM_015275846
- XM_015279855
- XM_015279856
- XM_015279857
- XM_015279858
- XM_015279859
- XM_015279860
- XM_015279862
- XM_015281407
- XM_015293823
- XM_015294499
